Gene set: RFX5
Species: Homo sapiens
Database: Enrichr library Transcription Factor PPIs
Set type: proteins that physically interact with the named protein or belong to its complex

Genes (17):
- ANKRA2 (ankyrin repeat family A member 2)
- CD74 (CD74 molecule)
- CDV3 (CDV3 homolog)
- HDAC2 (histone deacetylase 2)
- HDAC4 (histone deacetylase 4)
- LSM7 (LSM7 homolog, U6 small nuclear RNA and mRNA degradation associated)
- MLLT1 (MLLT1 super elongation complex subunit)
- MRPL53 (mitochondrial ribosomal protein L53)
- NDUFA2 (NADH:ubiquinone oxidoreductase subunit A2)
- NDUFA7 (NADH:ubiquinone oxidoreductase subunit A7)
- RBMS1 (RNA binding motif single stranded interacting protein 1)
- RFXANK (regulatory factor X associated ankyrin containing protein)
- RFXAP (regulatory factor X associated protein)
- RPS19 (ribosomal protein S19)
- SIN3B (SIN3 transcription regulator family member B)
- SLIRP (SRA stem-loop interacting RNA binding protein)
- SRPRB (SRP receptor subunit beta)
